Organism: Homo sapiens
Source: DSigDB
Evidence: ChEMBL activity

Targets (5):
- CYP1A2 (cytochrome P450 family 1 subfamily A member 2)
- CYP2C19 (cytochrome P450 family 2 subfamily C member 19)
- CYP2C9 (cytochrome P450 family 2 subfamily C member 9)
- CYP2D6 (cytochrome P450 family 2 subfamily D member 6 (gene/pseudogene))
- CYP3A4 (cytochrome P450 family 3 subfamily A member 4): AC50 3981.07 nM; Potency 3981.1 nM

Compound: diltiazem
